Gene set: PMC3440107-ehp.1104296.s001.pdf-1-GATA3 GATA3
Species: Homo sapiens
Database: Enrichr library Rummagene transcription factors
Study: PMC3440107
Set type: gene sets mined from supplementary tables of open-access papers
Resource: https://rummagene.com/

Genes (27):
GNAS, GSN, HSPB1, ID2, IL2RA, IL6, IL6R, IL6ST, ITGA6, ITGB4, JUN, KIT, KLF5, KLK5, KRT18, KRT19, MKI67, MT3, MUC1, NFYB, NGF, NGFR, NME1, PAPPA, PGR,
SCGB2A1, SCGB2A2
